GO term: DNA-binding transcription activator activity
Species: Macaca mulatta
Database: Gene Ontology annotations
Description: A DNA-binding transcription factor activity that activates or increases transcription of specific gene sets.
Identifier: GO:0001216
Parent terms: is a DNA-binding transcription factor activity
Child terms with annotated genes: DNA-binding transcription activator activity, RNA polymerase II-specific (402)
Aspect: molecular function
Further genes annotated only to more specific terms: 388
Evidence codes: IBA biological aspect of ancestor; IEA electronic annotation

Genes annotated directly (1):
- MACC1 (MET transcriptional regulator MACC1): enables, IBA; IEA

Genes annotated directly: enables, IEA (23):
MYOD1, NR5A1, NKX2-5, MEN1, IRF3, BNC1, ZNF416, NR4A3, SPI1, GRHL2, MLXIPL, E2F1, RUNX2, FOXC2, ZNF341, PPARA, HDAC5, HIF1A, E2F5, MYOG, GATA4, TBX6, HSF5
